Organism: Danio rerio
Source: Gene Ontology annotations
Aspect: molecular function
Evidence codes: IBA biological aspect of ancestor; IDA direct assay; IEA electronic annotation; ISS sequence or structural similarity

Genes annotated directly (3):
- clstn3 (calsyntenin 3): enables, IDA PMID:25463516; ISS; IBA
- sc:d189 (sc:d189): enables, IEA
- zgc:113337 (zgc:113337): enables, IEA

Genes annotated directly: enables, IBA (24):
bsg, cldn19, cldn28, clstn1, clstn2a, clstn2b, cntn1a, cntn3a.1, cntn3a.2, cntn3b, dscamb, dscaml1, jam3b, l1camb, lrrc4.1, lrrc4.2, lrrc4ba, lrrc4bb, lrrc4cb, ninj1, ninj2, robo3, robo4, sdk1b

Further genes annotated to more specific terms (1):
- izumo1 (izumo sperm-egg fusion 1)

GO term: cell-cell adhesion mediator activity
The binding by a cell-adhesion protein on the cell surface to an extracellular component of a different cell, to mediate adhesion of the cell to another cell.
Identifier: GO:0098632
Synonyms: cell-cell adhesion molecule; protein binding involved in cell-cell adhesion
Parent terms: is a cell adhesion mediator activity
Child terms with annotated genes: protein binding involved in heterotypic cell-cell adhesion (1)
